# negative regulation of regulatory ncRNA-mediated heterochromatin formation

Organism: Sus scrofa
Source: Gene Ontology annotations
Aspect: biological process
Evidence codes: IBA biological aspect of ancestor

Any process that decreases the frequency, rate or extent of non-coding RNA-mediated heterochromatin formation.

Genes annotated directly: involved in, IBA (4):
A0A287A5G4, ERI1, ERI2, ERI3

Identifier: GO:0060906
Synonyms: negative regulation of ncRNA-mediated heterochromatin formation; negative regulation of RNAi-mediated heterochromatin assembly
Parent terms: is a regulation of regulatory ncRNA-mediated heterochromatin formation; is a negative regulation of heterochromatin formation; is a negative regulation of gene silencing by regulatory ncRNA
Regulates: negatively regulates regulatory ncRNA-mediated heterochromatin formation
